Disease: cytochrome-c oxidase deficiency disease
Species: Drosophila melanogaster
Database: Alliance of Genome Resources disease annotations
Description: A mitochondrial metabolism disease that is characterized by deficiency of cytochrome c oxidase, myopathy, hepatomegaly, hypertrophic cardiomyopathy, lactic acidosis, and Leigh syndrome, and is caused by mutations related to oxidative phosphorylation.
Identifier: DOID:3762
Synonyms: complex IV deficiencies; complex IV deficiency; Cox Deficiencies; Cox Deficiency; cytochrome-c oxidase deficiencies; cytochrome-c oxidase deficiency
Parent terms: is a mitochondrial metabolism disease
Child terms with annotated genes: COX deficiency, infantile mitochondrial myopathy (4); mitochondrial complex IV deficiency nuclear type 23 (1); COX deficiency, benign infantile mitochondrial myopathy (17); Leigh disease (24)
Evidence codes: IEA electronic annotation

Associated genes (13):
- Cep89 (Centrosomal protein 89kDa): implicated, CEA (P{KK103260}unspecified) PMID:23575228
- CG32281 (uncharacterized protein): implicated via orthology, IEA based on TRM5 (Sce)
- CG42376 (uncharacterized protein): implicated via orthology, IEA based on COA6 (Sce)
- CG4942 (uncharacterized protein): implicated via orthology, IEA based on COX18 (Hsa)
- Cox10 (Cytochrome c oxidase assembly factor 10): implicated via orthology, IEA based on COX10 (Sce), Cox10 (Mmu)
- COX4 (Cytochrome c oxidase subunit 4): implicated, CEA (P{KK107510}unspecified) PMID:24293544
- COX5A (Cytochrome c oxidase subunit 5A): implicated, CEA (P{GD5167}unspecified) PMID:24293544
- COX5B (Cytochrome c oxidase subunit 5B): implicated, CEA (P{GD6659}unspecified) PMID:24293544
- COX7A (Cytochrome c oxidase subunit 7A): implicated, CEA (P{KK110870}unspecified) PMID:24293544
- cype (cyclope): implicated, CEA (P{KK111375}unspecified) PMID:35663391; CEA (P{GD908}unspecified) PMID:24293544
- levy (levy): implicated, CEA (levy<1>) PMID:24293544; CEA (P{KK108963}unspecified) PMID:24293544
- mt:CoI (mitochondrial Cytochrome c oxidase subunit I): implicated, CEA (mt:CoI<T300I>) PMID:38242869; CEC (mt:CoI<T300I>) PMID:38242869
- Scox (Synthesis of cytochrome c oxidase): implicated, CEA (P{GD898}unspecified) PMID:34707123; CEA (P{UAS-Scox.RNAi}unspecified) PMID:34707123; CEA (P{GD898}unspecified) PMID:25792727 | implicated via orthology, IEA based on SCO1 (Hsa), SCO2 (Hsa), Sco1 (Mmu), Sco2 (Mmu)

Further genes annotated to more specific terms (37):
SdhCL, Sod2, CG10383, ND-49, ATPsynO, mt:ND5, COX6AL2, CG5455, COX4L, Coa8, Cox11, rho-7, ND-MLRQ, SdhA, Echs1, l(3)neo43, mt:ND3, Lrpprc2, ND-18, ND-49L, SdhAL, mt:ND1, SdhC, CG4957, Ccdc56,
COX6AL, mt:ATPase6, COX6B, CG14483, CG13018, l(3)87Df, Lipt1, bsf, ND-23, CG3803, Surf1, CG11562
